hsa-miR-99a
Homo sapiens, Enrichr library TargetScan microRNA 2017

Set type: predicted targets of a microRNA
Resource: http://www.targetscan.org/

Genes (257):
ABO, ADCY1, ADGRE2, ADGRG1, AGO2, AGPAT4, AIPL1, AIRIM, ALG13, AMMECR1, ANKRD28, ANTXR1, AP1AR, API5, ARID3A, ARID3B, ASB7, ATP11C, ATP2B4, BAZ2A, BMPR2, C1orf115, C5orf22, CACNG7, CAMTA1,
CAND2, CASZ1, CD93, CDC25A, CDC50A, CEP170B, CEP85, CERT1, CFAP44, CLCN6, CLDN11, CLYBL, CMBL, CPEB2, CPNE5, CROCC, CTDSPL, CXCL16, CYP20A1, CYP26B1, CYRIA, CYYR1, DENND2B, DESI2, DFFB,
DNAAF9, DNAJB7, DPY19L3, DUXA, E2F2, EFNB2, EPDR1, EPOP, ERGIC1, F11R, FAM163A, FGFR3, FKBP5, FOXJ3, FOXO3, FRMD1, FXR1, FYRD1, FZD5, FZD8, GALNT16, GATAD2B, GDF11, GET4, GNL3L,
GNS, GOLGA3, GPR26, GPR55, GPRC5B, GRHL1, GRM6, GUCY1A1, HCAR3, HDAC3, HES7, HIP1, HLA-DOA, HOXA1, HS3ST2, HS3ST3B1, HSD17B13, HSPA12B, ICMT, IFIT2, IFIT3, IFT70A, IGF1R, IKZF4, IL22RA1,
IMPDH1, INPP5E, INSM1, INTS6L, IREB2, ITPK1, KBTBD8, KCMF1, KDM6B, KLF8, KMO, LAMA5, LARP4B, LHFPL2, LIF, LMLN, LPP, LRRC8B, LURAP1, MAN2A2, MAPRE2, MASP1, MBD3, MBNL1, MCC,
MCTP2, MIR1-1HG, MTMR3, MTOR, MYCBP, NAA30, NCMAP, NDST1, NDUFA10, NEBL, NFE2L3, NIPAL2, NIPBL, NIT1, NLRC3, NLRP2, NOX4, NT5DC3, NTRK2, NXF1, ONECUT2, OTUD3, OTULINL, PCDH7, PCSK9,
PDLIM2, PDLIM4, PGR, PHC3, PI15, PIMREG, PNLIPRP3, PODXL, PPFIA3, PPIF, PPM1H, PPP1CB, PPP1R3F, PPP3CA, PPP4R3B, PRDM1, PTGR3, PTPN11, PTPRN2, RAC1, RALGAPA2, RAP1B, RAPH1, RASA3, RASGRP3,
RASSF4, RAVER2, RBFA, RBM19, RCBTB1, RHEBL1, RMND5A, RNF144B, RPTOR, RRAGD, RRN3, RTL6, SAE1, SCNN1G, SETD1B, SETX, SH3BP4, SH3RF2, SKI, SLC12A2, SLC14A1, SLC26A7, SLC35F1, SLC39A1, SLC44A1,
SLC8A2, SMARCA4, SMARCA5, SMARCD1, SMC1A, SMPDL3B, SNX8, SORL1, SP8, SPN, SRCIN1, SRRM3, SRSF3, ST6GAL2, ST6GALNAC4, STAT5B, SUDS3, TAOK1, TARDBP, TBKBP1, TENT4A, TFCP2L1, THAP2, THAP6, THPO,
TIMM10B, TIPE1, TMEM135, TMEM236, TMEM87B, TMPRSS13, TNFAIP8, TRIB1, TRIB2, TRIM72, TSPAN14, TTC39A, UBE4A, USP51, VNN1, WWC3, XPNPEP3, XXYLT1, YIPF6, ZBTB7A, ZCCHC12, ZFAT, ZFYVE19, ZNF106, ZNF19,
ZNF197, ZNF483, ZNF554, ZNF595, ZNF845, ZNRF2, ZZEF1
